# muscular dystrophy-dystroglycanopathy type B5

Organism: Homo sapiens
Source: Alliance of Genome Resources disease annotations
Evidence codes: IAGP association of genotype and phenotype; IEA electronic annotation

A congenital muscular dystrophy characterized by autosomal recessive inheritance of muscular dystrophy with variable penetrance of intellectual disability and structural brain abnormalities that has material basis in homozygous or compound heterozygous mutation in the FKRP gene on chromosome 19q13.3.

Associated genes (1):
- FKRP (fukutin related protein): implicated, IAGP PMID:14652796; IAGP | implicated via orthology, IEA based on Fkrp (Mmu)

Identifier: DOID:0110635
Synonyms: congenital muscular dystrophy 1C; congenital muscular dystrophy-dystroglycanopathy with or without impaired intellectual development, type B5; congenital muscular dystrophy, FKRP-related; MDC1C; MDDGB5; muscular dystrophy-dystroglycanopathy (congenital with or without impaired intellectual development), type B, 5
Parent terms: is a autosomal recessive disease; is a muscular dystrophy-dystroglycanopathy type B
